# quotient

Organism: Homo sapiens
Source: Harmonizome dataset GeneRIF Biological Term Annotations
Set type: biological term
Association: gene-biological term associations from literature-supported statements describing functions of genes
Measurement: association by literature curation

Genes (7):
GHRL IL6R LEPR MC3R OXTR REN WT1
